Transcription factor: BHLHA9 (basic helix-loop-helix family member a9)
Species: Homo sapiens
Database: ChEA3, ARCHS4 co-expression library
Content: the 300 genes whose expression follows the factor's most closely across public RNA-seq samples

Co-expressed genes (300):
PRADC1P1, RBMY1F, SSTR4, RBMY1J, SSU72P1, BLOC1S2P1, CXCL14, CPLX3, SNRPCP8, NDUFA5P9, ASS1P10, RPSAP68, TRAPPC2P8, RPL39P25, TCEA1P3, VCY, VCY1B, TEX13A, SMUG1P1, RPS17P8, RGS12, FMO11P, COX5BP3, CERT1, HSPE1P14,
RPL39P6, NPAS4, HMGN2P10, MRPL48P1, OR5AH1P, APOL5, SNRPCP14, LLPHP1, TDGP1, SYNGR3, CDKL2, HMGN2P24, ESRRAP1, ENTR1P2, RPS3AP52, RBMY1HP, SNRPCP15, NFU1P1, CST11, PRR13P7, LMBR1L, PHB1P8, ISCA1P3, GRIK3, RPS27P27,
HSPE1P25, SNRPCP11, SOX17, RPH3A, HMGN2P32, LYPLA1P3, PPIAP10, GPX2, WDR82P1, AK2P2, STRADBP1, IGHVIII-44, HMGN3P1, KLHL12, RPL35AP19, MPC1L, DCTPP1, NSUN5P1, CKS1BP7, MTCYBP12, PSMC1P6, ATP5MGP4, UTF1, OR4N4, RASSF1,
USP11, RAP1BP3, DSN1, COX6B1P1, ZNF419, SNRPGP9, GSTO3P, EXOC3L1, HSBP1P2, GABARAPL3, RBMXL2, SAP18P3, GNG10, SAP18P1, FKBP6, MTATP6P17, RAP1BP1, POU5F1P3, OR7E21P, COL23A1, PSMC1P13, SULT4A1, BCRP9, SUPT4H1P1, PTTG3P,
RPL21P9, C1DP4, PHKA1P1, GLULP4, CDC34, YWHABP1, MTCYBP4, RSL24D1P4, KMT5AP1, RPS16P8, PELI3, BRDT, HMGN1P37, MISFA, HDGFL1, CNTNAP2, UNC93A, RAB15, OR7E29P, H3P12, KHDC1L, HMGN2P13, CT45A1, CENPL, CFL1P6,
MTND2P21, HIGD1AP12, FNDC4, ATP5PDP1, UBE2L4, FBXO36P1, TUBB4AP1, KCNT1, CEP89, NDUFAB1, FRAT2, OR7E39P, GMFBP1, ADGRE4P, RTN3, NF1P6, RNF20, PSMC1P9, PRR13P4, RPSAP43, FABP5P4, CYB561D1, PCP4L1, TERF2IP, HPCAL4,
HSPE1P9, PSMA2P2, DUSP14, PPP1R14A, PSMC1P10, CAMK2B, PPIAP1, PDXP, TMEM278, MPL, KRT18P48, RPL21P47, DPPA3P1, PNMA8A, SNCB, SETP21, SINHCAFP2, PNMA3, OR7E23P, TXNP1, RPS17P1, SNRPEP3, BNIP1, AGGF1P9, S100A11P1,
COX7B2, MRGPRX3, PPIAP3, PRELID1P3, SPSB2, VDAC1P6, OARD1, SVOP, GABRD, PSMD12P1, MTND4P13, HMGN1P26, RPL39P38, FAM27B, SYN1, ZNF648, NANOS3, PCDHGC4, NGEF, SETP4, HMGN2P41, RHOT2, PPIAP24, RPL21P28, KCNN1,
PGAM1P4, CKS1BP3, ATP6V1E1P1, HORMAD2, HMGN2P36, SLC25A2, PRDX1P1, KNDC1, SGTB, TPT1P5, PSMD4P1, KLRG2, PPIAP7, CYCSP10, BTF3P13, TUBB4A, MESTP4, RPS15AP27, PGAM1P12, KCNK4, CHTF8P1, PSMC1P3, SLC25A5P6, NECAB2, NPM1P31,
TMEM151B, ZNF652, TCP1P1, TEDDM2P, ZNF284, UQCRFS1P2, FAIM2, BTF3P8, RCAN2, RPS26P13, SNRPEP10, PPIAP33, MYL6P3, HMGN1P30, C1QBPP2, TMEM59L, TIMM8AP1, PPIAP15, ZNF223, BTF3P5, TRAV1-2, UBE2D3P1, MAGOHB, PRKAR1B, HNRNPA1P55,
KRT18P68, HOXA1, OR52A4P, RPL29P30, DNAJC6, H3P38, GAPDHP47, NTM, ENPP7P5, TBCA, MTND6P19, MTCO1P3, STXBP1, SETP14, SAP18, NPPC, RPS26P54, MTND2P29, KRT8P20, CDC42P5, HMGN1P3, DAAM1, TMEM245, PSMB3P2, DEFB123,
KRT18P14, NLRP7, RPS3AP9, NME2P1, ATP5PDP2, CALB2, SLC25A16, ENSAP2, ACNATP, RAB3A, ELOBP2, TMEM69, CKS1BP5, PHYHIP, SCAMP5, PACSIN1, CACNG3, SNRPCP9, PRKCZ, SCOCP1, DLX3, VDAC1P11, DCPH1, HMGB1P11, GRIN1
